Chrotogale owstoni: curated Gene Ontology annotations
Source: UniProt-GOA
Evidence codes: ISS sequence or structural similarity

mitochondrial inner membrane (cellular component, GO:0005743)
- MT-CYB (Cytochrome b): located in, ISS
